Relations of Homo sapiens FGF20 in MSigDB transcription factor motif sets, through Pathway Commons

FGF20 has its expression controlled by ATP12A; ELF1; FOXA1; FOXF2; FOXO4; GABPA; GABPB2; GFI1; LEF1; MAX; MYC; NKX2-1; PCBP1; PITX2; POU2F1; POU3F2; RREB1; SPI1; TP53; ZBTB18; ZEB1; ZIC2.